Organism: Gallus gallus
Source: Gene Ontology annotations
Aspect: cellular component
Evidence codes: IBA biological aspect of ancestor; IEA electronic annotation

Genes annotated directly (2):
- BAHD1 (bromo adjacent homology domain containing 1): part of, IBA; IEA
- SUZ12 (SUZ12 polycomb repressive complex 2 subunit): part of, IBA; IEA

Genes annotated directly: part of, IEA (4):
- EED (embryonic ectoderm development)
- SIRT1 (sirtuin 1)
- SMARCA5
- YY2 (YY2 transcription factor)

Further genes annotated to more specific terms (5):
TASOR, CBX3, RB1, MPHOSPH8, PPHLN1

GO term: chromatin silencing complex
Any protein complex that mediates changes in chromatin structure that result in transcriptional silencing.
Identifier: GO:0005677
Parent terms: is a nuclear protein-containing complex
Child terms with annotated genes: eNoSc complex (1); chromatin lock complex (2); HUSH complex (3); HUSH2 complex (2)
